Gene list: singlelocus
Species: Homo sapiens
Database: Harmonizome dataset GeneRIF Biological Term Annotations
Set type: biological term
Association: gene-biological term associations from literature-supported statements describing functions of genes
Measurement: association by literature curation

Genes (11):
AGT, AGTR1, CASR, CHRNA7, CYBA, FGFR2, GCH1, KNG1, MMP2, MMP9, TP53
